Gene set: integral component of peroxisomal membrane
Species: Homo sapiens
Database: Harmonizome dataset COMPARTMENTS Curated Protein Localization Evidence Scores
Description: The component of the peroxisomal membrane consisting of gene products and protein complexes that have some part that penetrates at least one leaflet of the membrane bilayer. This component includes gene products that are buried in the bilayer with no exposure outside the bilayer. (Gene Ontology, GO_0005779)
Set type: cellular component
Association: protein-cellular component associations by integrating evidence from manual literature curation
Measurement: association by literature curation

Genes (14):
- PEX12 (peroxisomal biogenesis factor 12)
- SLC25A17 (solute carrier family 25 member 17)
- PEX3 (peroxisomal biogenesis factor 3)
- PEX16 (peroxisomal biogenesis factor 16)
- PEX13 (peroxisomal biogenesis factor 13)
- PEX10 (peroxisomal biogenesis factor 10)
- ABCD1 (ATP binding cassette subfamily D member 1)
- PEX11B (peroxisomal biogenesis factor 11 beta)
- PEX11A (peroxisomal biogenesis factor 11 alpha)
- SLC27A2 (solute carrier family 27 member 2)
- FIS1 (fission, mitochondrial 1)
- PEX2 (peroxisomal biogenesis factor 2)
- PEX26 (peroxisomal biogenesis factor 26)
- PEX11G (peroxisomal biogenesis factor 11 gamma)
